Structure: thoracic body wall
Species: Mus musculus
Database: Alliance of Genome Resources curated wild-type expression
Identifier: EMAPA:36864
Parent terms: part of body wall; part of thoracic segment of trunk
Aspect: anatomical structure

Genes expressed here (17):
- Acta2 (actin alpha 2, smooth muscle, aorta): (TS22, immunohistochemistry) PMID:25727890
- Alcam (activated leukocyte cell adhesion molecule): (TS20, immunohistochemistry) PMID:17409743
- Casp3 (caspase 3): (TS21, immunohistochemistry) PMID:29240780
- Cdh2 (cadherin 2): (TS23, immunohistochemistry) PMID:9240562
- Col1a1 (collagen, type I, alpha 1): (TS21, RNA in situ) PMID:8785585; (TS20, RNA in situ) PMID:8785585
- Col1a2 (collagen, type I, alpha 2): (TS21, RNA in situ) PMID:8785585; (TS20, RNA in situ) PMID:8785585
- Col6a1 (collagen, type VI, alpha 1): (TS24, RNA in situ) PMID:8853993
- Foxc1 (forkhead box C1): (TS21, RNA in situ) PMID:10474162
- Msx1 (msh homeobox 1): (TS19, RNA in situ) PMID:20225205
- Msx2 (msh homeobox 2): (TS19, RNA in situ) PMID:20225205
- Prox1 (prospero homeobox 1): (TS19, knock-in reporter) PMID:11927535
- Sox9 (SRY (sex determining region Y)-box 9): (TS21, immunohistochemistry) PMID:25727890
- Tgfbi (transforming growth factor, beta induced): (TS21, RNA in situ) PMID:10913330
- Wls (wntless WNT ligand secretion mediator): (TS21, RNA in situ) PMID:25727890
- Wnt11 (WNT family member 11): (TS21, RNA in situ) PMID:25727890
- Wnt2b (wingless-type MMTV integration siteWNT): (TS21, RNA in situ) PMID:25727890
- Wnt7b (WNT family member 7B): (TS21, RNA in situ) PMID:25727890
